Pathway: PID_BARD1_PATHWAY
Species: Rattus norvegicus
Database: MSigDB C2, Enrichment Map gene sets
Note: members projected from human orthologs

Genes (26):
Atm, Atr, Bard1, Brca1, Ccne1, Cdk2, Cstf1, Ewsr1, Fancc, Fancd2, Fancg, Fancl, Mre11, Nbn, Npm1, Pcna, Prkdc, Rad50, Rad51, Rbbp8, Topbp1, Tp53, Ube2d3, Ube2l3, Xrcc5,
Xrcc6
